# BPC4 (AT2G21240)

Organism: Arabidopsis thaliana
Source: AGRIS AtRegNet

Confirmed direct targets, activated, PMID 14731261 (1):
INO
